Organism: Homo sapiens
Source: ChEA3 tissue library, liver
Content: genes co-expressed with the factor in samples of this tissue

Co-expressed genes (300):
HNRNPU, HUWE1, ICE1, NUP214, TAF1, IPO9, SMC1A, TTF2, RFWD3, LRP8, MGA, FOXL2NB, RBM12B, XRCC2, USP49, POLA1, NIPBL, RP11-317B17.4, KIAA1549, YLPM1, ZBTB35, DHX57, DIDO1, WNK1, BCOR,
TRIP13, MCM2, ANAPC1, PAXIP1, JRK, ITPR1, NCAPD2, CEP295, SF3B3, BAZ1B, CRTC3, SP1, CAD, EP400, DYNC1H1, NSD1, UHRF1, GINS4, ERC1, TICRR, NVL, B3GALNT2, CHAF1A, SPEN, AC011330.5,
ASXL2, DTL, HEATR1, GART, SLC16A6, CYB5R5, BTBD3, TET3, INO80, AGO2, CLSPN, CIT, KNTC1, RAB11FIP1P1, EXO1, NPM1, INCENP, CTD-2116N17.1, QSER1, GTF3C4, KIF26A, C5orf34, ASH1L, ZNF519, ZNF609,
MYO10, TP53BP1, SNRNP200, RRM1, TCF20, CENPF, SPINK13, DROSHA, FOXL2, SETD2, EPRS1, XPO1, RLIM, NF1, DBF4B, KCNJ12, CKAP5, HOXC13, DNMT1, SMARCC1, AHCTF1, PRRC2B, BEGAIN, KIF23, LMNB1,
TEAD1, RAD51D, POLR1A, FUBP1, GATA2, HOXC11, NUP160, CHML, HASPIN, BRIP1, IGFL1P1, STRBP, PRKDC, ODF2, CBX5, LARS1, PRC1, CCT5, BRCA1, KCNK15, ALMS1, RFX5, HCN2, ARID2, SLC7A5,
NUP188, FOXN1, EP300, POLE, NUP153, RBM28, HNRNPR, PDZD2, NUP205, KIF13A, SH3GL2, FBXL16, TAF2, CAMSAP1, TTL, RACGAP1, ZNF407, NCAPD3, TPR, HELLS, CEP72, GTF2I, NCAPG2, KDM3B, RP11-564D11.3,
TEX36, NSD3, SPDL1, SENP1, CALHM3, CHD3, ZFAT, ZNF621, SYNM, CCN5, AMZ1, CARD14, NUP155, TRIO, SLC6A17, DIP2B, KMT2A, HNRNPA1P68, GMPS, CELSR2, PEAK1, ZNF37A, PIEZO1, TRABD2A, KIF20A,
BOD1L1, RP11-849H4.2, KNOP1P2, TOGARAM2, KAT6B, ZNF891, SSRP1, CHAF1B, RIBC2, KIF14, PRR11, FOXE1, IGF1R, CPLANE1, LARP1, ESCO2, TASOR2, GIGYF2, NCR3LG1, LRFN4, PIK3C2B, RGPD8, PCNT, TRRAP, EEF2K,
CPSF6, EIF2S3, SMCR8, GPSM2, TRMT44, UBR5, GEMIN5, VPS13B, EEF1A2, CSPG4P12, TKT, CHD4, LLNLR-271C9.1, ZMYM4, MTCL2, PLEC, TINCR, LY6K, RCC2, TCERG1, ZFC3H1, GBX2, SET, ZNF37BP, DMRTA2,
STIL, TIMELESS, MTR, RNF182, CLASP2, EIF4B, HMX3, PARP1, TOPBP1, POLA2, ABL2, RP11-1023L17.1, HOXC9, CEP170, GATAD2B, ERCC6L, RPTOR, TUBA1B, KMT2D, PSMD10P1, CNOT1, MED14, SLCO3A1, MED13L, APOL4,
RICTOR, CEP97, URB1, EDRF1, ZNF142, PFAS, AC243687.1, HOXC10, MDC1, PMS2, EIF1P4, CCDC88A, KIAA1614, MCM4, ZNF605, GPR156, MLLT10, RAD18, MED12, CCDC14, UTP20, RPRD2, IPO7, ARHGAP11A, TPX2,
ABCB9, NDC1, USP37, CSE1L, MYO19, BIRC6, ZNF623, ZFR, MKI67, NCOR2, RNF169, YBX1, AFG2A, RP11-810P12.1, ANKLE2, MYO1E, PPIP5K1, NSD2, CDYL2, DCDC2B, DHX9, MSH2, SMC4, RFX7, TANC2

Transcription factor: LHX4 (LIM homeobox 4)
